Transcription factor: ZNF705B (zinc finger protein 705B)
Species: Homo sapiens
Database: ChEA3 tissue library, lung
Content: genes co-expressed with the factor in samples of this tissue

Co-expressed genes (300):
OR51F5P, RP11-378N18.1, DKKL1P1, CR848007.5, SURF6P1, AC006335.10, CHMP1AP1, MTND6P1, RPP40P1, CTD-2020P22.1, AC009947.2, RP11-598G2.1, AC068287.1, FGFR3P1, RP4-630C24.1, RP11-654F3.1, RP11-362M19.1, OR4U1P, CTD-2336O2.4, UBE2DNL, KRTAP6-2, RP11-274E7.1, IGLVI-38, CTC-360J11.5, OR4A7P,
CXorf51A, RP11-512G4.1, PIP5K1P2, AP000362.1, RP11-248J23.7, AC114755.3, RP11-339D20.1, OR52Z1, NANOGP10, FAM8A3P, ASS1P9, RP11-313I2.10, RP11-745K9.2, MTND2P17, OR5M10, OR6T1, RP11-2G1.3, RP11-1325J9.1, RP11-31H15.2, CTA-298G8.2, RP11-471G13.2, RPS20P25, AC006499.5, GS1-388B5.5, OR6M3P,
PCNAP3, PGAM4P2, OR4X2, RPL7AP61, NDUFA5P6, CRYGD, OR5AS1, PPP1R2P5, RP11-378I6.2, CDY11P, RP5-884C9.3, RP11-726G23.12, OR7E103P, COX6CP15, LRRC34P1, ZNF736P6Y, RP11-1137G4.4, RP11-798K23.3, VN1R40P, RP11-205M3.1, RP11-432M8.19, SPACA1, OR7A1P, OR7E104P, RP11-178H8.3,
RP11-485B17.5, POTEB2, GSTA11P, OR9H1, OR10H4, CTC-311G1.1, CTD-2619J13.1, RP11-536C10.13, RP4-552O12.1, RP11-1149M3.2, SDR42E1P4, FAM166AP2, RP1-59B16.1, ASS1P4, MTND1P14, OR13G1, RP4-743O11.1, AC023128.2, RP11-147B8.4, GAPDHP53, SIGLEC29P, OR4Q2, RP11-1081L13.3, OR4A11P, ESRRAP1,
FCN2, AF146191.8, WI2-2118C23.2, LL22NC03-30E12.13, PDCL3P1, AHCYP4, RP11-401G5.1, OR5J7P, USP17L16P, SDAD1P4, OR2A15P, RP11-760D2.4, RP6-186E3.1, RP11-453N3.1, RP11-96J19.4, RPL12P45, RP11-501M7.1, RP11-267C16.2, RP11-440J4.2, OR52I2, FECHP1, ASB17, CTA-440B3.1, OR4C46, MED15P1,
ARHGAP42P2, RP1-241P17.7, RP6-22P16.1, MTND4LP12, MTCYBP11, GUSBP10, RP11-125A15.3, RP11-639F1.2, MTCO1P48, AC093899.3, RP11-57B24.2, MARK2P15, RP11-87O11.1, RP11-313I2.7, NPAP1P7, DYNLL1P5, MTND3P9, CAPNS1P1, RP11-440D17.6, RP13-565O16.2, RP6-60B16.1, AC127383.1, RP11-30M20.1, CTC-523E23.9, IFNA6,
OR5BD1P, PABPC1P13, OR13C7, CNOT4P1, RP11-160H12.3, ENTR1P1, RP11-560A7.1, CCER1, RP11-702L6.1, KRTAP9-9, RP11-497K15.1, AQP12A, PABPC1P9, MAN1A2P1, FAM231A, RP11-158O16.1, OR2Q1P, RP11-761B3.1, CTD-3145H4.1, RBMXL2, AMYP1, OR2V2, RP11-112L18.1, RP11-652G5.1, SLC16A1P1,
LAMTOR5P1, BMP6P1, SRY, RP11-597A11.3, ILF2P2, TTLL8, PFN1P9, AKR1B1P2, RP11-108F13.2, SPATA31F3, RPL18P11, FAM8A2P, RP11-618I10.2, IFNA5, TUBAP1, VN1R104P, CTD-3116E22.6, H2AC2P, IGKV2-26, CCNG1P1, BSNDP2, MTND5P6, OR52A4P, CTC-311G1.2, OR5B2,
AP000593.5, RP11-466G12.3, AC012362.3, ANP32D, OR2AT4, CTD-3187F8.7, RP11-586E1.1, SLC25A6P6, NF1P6, AC004899.3, KLF18, AC010731.4, RP13-644M16.5, ATP6V1G1P4, RP11-359P18.1, DPPA3P1, MTCO3P42, TET1P1, BDP1P, AC073264.6, OR5G3, BMP10, RP11-509P12.1, OR4K2, ACTR3BP5,
RP11-457I16.4, HTR1E, IGKV2D-26, SDHDP6, RP11-493G17.4, CICP3, RP11-1060J15.3, CIR1P2, NPM1P38, CEBPE, REG3A, RP11-361M4.1, PSMC1P7, RP3-428A13.1, TBX10, TPPP2, RP11-775J23.2, ZNF519P3, FAM90A11, EDDM3B, IQCJ, WEE2, RP11-312A15.3, CTB-162E12.1, PGBP,
SGO1P2, HNRNPCL1, OR10G3, AC090453.1, SPATA31F1, CYP2C44, CA5AP1, OR10J2P, GXYLT1P2, RP6-166C19.14, RPL30P12, GSC2, RP11-478C6.5, RP6-166C19.12, RP6-166C19.13, RP6-166C19.15, RP6-166C19.19, RP6-166C19.21, MTND4P17, U51561.1, NDUFB4P10, RP6-166C19.16, RP11-172C16.4, THRAP3P1, RP11-193H5.8,
RP11-444B24.2, RP11-325E5.4, OR7G2, KRT90P, RP11-453D16.2, SLC2A13P1, CTD-2336O2.2, RP11-174F8.1, RAC1P7, RP11-622C24.1, MTCO3P38, RP11-579D7.8, CELA3A, RP11-38O14.5, TFDP3, MTND1P6, RP11-56P9.5, IGLCOR22-2, RP11-864J10.2, TMEM235, TPT1P5, BNIP3P5, OR13D1, KRTAP12-3, KLF17P1
